Organism: Homo sapiens
Source: ChEA3 tissue library, adipose
Content: genes co-expressed with the factor in samples of this tissue

Co-expressed genes (300):
ITK BCL11B CAMK4 IL7R PRKCQ EDAR TRAT1 UBASH3A PDE7A CD5 RASGRP1 LCK CCR7 LEF1 CD3E TRBV5-1 CD247 TXK PLAC8 NLRC3 TRAV19 TRAV26-1 TRAF3IP3 SIRPG TRBV19
GPR174 THEMIS TRBC1 KLRC2 ICOS ANKRD55 TRAV29DV5 IKZF1 TRAV12-3 SEPTIN6 TRAV13-1 TRBV29-1 CD3D TRBV20-1 IPCEF1 CTB-133G6.1 CD40LG KLRC4 TIGIT CD2 TRBC2 TRAV13-2 TRAV12-2 MAL TRAV8-2
TRAC TRAV9-2 CCR12P ITGAL TRBV12-3 LAX1 SH2D1A KLRK1 GPA33 GNLY ITGB7 SKAP1 SAMD3 GVINP1 LTB TRBJ1-5 ZAP70 TRAV20 GCSAM P2RY10 CLEC2D RP3-477M7.5 TNFRSF17 CTSW TRAV23DV6
IL2RB TRBJ1-4 RASSF5 SLAMF6 TRBJ1-6 RP11-327P2.7 LY9 KIF21B TRAV38-1 PRF1 STAP1 TRBV2 IL2RG CX3CR1 SLA2 PIM2 TBX21 IGLV3-12 SPOCK2 CYTIP RIPOR2 FYB1 CD48 PAG1 TRBV15
MYBL1 BTLA TRBV11-1 TRGC1 TRBV6-1 TRAV8-3 HPCAL4 RP11-402J7.2 RHOH RP11-277P12.6 TRAV8-6 TRAV8-1 TRBV18 KCNA3 NUP210 TRAV2 TRBV7-2 PTPRC KLRB1 SPN IGHV1OR15-1 RP11-294C11.4 GPR15 TRDV1 CD6
KLRC4-KLRK1 FCRL1 TRBJ1-3 TRGV10 TAGAP TRBV6-6 KIR3DS1 S1PR5 TRBV10-3 CCR9 ARL4C TRAV6 SLAMF1 SEMA4D CARD11 FCRL6 CD28 TRAV12-1 TRAV4 RP13-93L13.1 TRBV30 SELL TMEM156 DGKA GPR18
TRBJ1-1 PYHIN1 TMC8 TRBJ1-2 MS4A1 ACAP1 PASK FCRL3 PATL2 PLCXD2 TRBV9 ERMN TRAV17 TRAV10 KLRF1 SIDT1 ATM CD79A CERKL PRKCB CTLA4 TRBV5-4 IGHJ3P RP11-493L12.6 NCR1
JAK3 CYFIP2 TRAV25 CYLD TRBV7-8 DENND1C NKG7 ZBP1 TRAV5 GFI1 C11orf21 TRAV1-1 CD19 GZMH PARP8 EOMES RAPGEF6 CLEC17A HSH2D TRAV1-2 TRBV7-9 TRAV35 TRAV21 NME8 INPP4A
DENND2D CASP1P2 TRBV3-1 CD8A DTHD1 BIN2 SH2D1B TRBV6-5 TCL1A NCR3 P2RY8 HMGB3P32 PTPN7 PSD4 CD8B TRBV14 RCAN3 TRGC2 DEF6 RESF1 GPR171 IKZF3 FAM30C MAP4K1 TRBV6-2
FCRL2 TRAV27 TRAV38-2DV8 STK4 ARHGAP30 JCHAIN KRT72 DOCK10 KIR2DS1 CRTAM TRAV24 TRAV16 TRAV36DV7 MYO1G RASAL3 CD7 C12orf42 TRAV22 ZNF683 DOCK8 NAT8B TRAV30 PIK3CD CCR6 RORA
P2RX5 TESPA1 TRBV23-1 TRDV2 DYTN RNF43 TTC24 SELPLG GBP5 TRBV10-2 TTC16 SYNRG SNX20 SPATA13 CXCR4 CDC42SE2 KLRD1 ITGA4 STK10 ARRDC5 CD22 TRBV24-1 LIMD2 TRAV14DV4 CD244
GP5 SIT1 LCP2 CD300E SORL1 MGAT4A TRAV26-2 RAB39B PRKXP1 STAT4 CCL5 TRIM40 CEP78 IGLV3-13 DRC2 RAC2 ARHGAP9 GZMB TRBV7-3 AIM2 IGKV1-17 GZMK ATP2A3 ZNF207 TRBV7-6

Transcription factor: TCF7 (transcription factor 7)
